Organism: Mus musculus
Source: miEAA, GO Annotations indirect mature

microRNAs (14):
mmu-miR-126a-3p, mmu-miR-126a-5p, mmu-miR-155-5p, mmu-miR-15a-5p, mmu-miR-329-3p, mmu-miR-362-3p, mmu-miR-466f-3p, mmu-miR-466i-3p, mmu-miR-466q, mmu-miR-467f, mmu-miR-467g, mmu-miR-669c-3p, mmu-miR-7042-3p, mmu-miR-7b-5p

microRNA set: positive regulation of antifungal innate immune response (GO:1905036)
